# Cataract anterior polar dominant

Organism: Homo sapiens
Source: Enrichr library Rare Diseases AutoRIF Gene Lists
Set type: genes associated with a disease
Resource: https://amp.pharm.mssm.edu/geneshot/

Genes (9):
CRYAA ITGB4 APC MOK CRYGA CRYBA2 APCS CRYGB INPPL1
